# NarP iModulon

Organism: Vibrio natriegens ATCC 14048
Source: iModulonDB, dataset precise104
Method: independent component analysis of an RNA expression compendium
Expression variance explained: 1.72%

Member genes:
- PN96_RS18305: TIGR02808 family protein [Function unknown]
- napC (PN96_RS18310): NapC/NirT family cytochrome c [Energy production and conversion]
- napB (PN96_RS18315): nitrate reductase cytochrome c-type subunit [Energy production and conversion]
- napA (PN96_RS18320): periplasmic nitrate reductase subunit alpha [Energy production and conversion]
- napD (PN96_RS18325): chaperone NapD [Inorganic ion transport and metabolism]
- napF (PN96_RS18330): ferredoxin-type protein NapF [Energy production and conversion]
- nirD (PN96_RS20600): nitrite reductase small subunit NirD [Inorganic ion transport and metabolism]
- nirC (PN96_RS20605): formate/nitrite transporter family protein [Inorganic ion transport and metabolism]

Regulator: NarP
Function: Nitrate and nitrite respiration
Category: Energy metabolism
Overlap with the known regulon: precision 88%, recall 22%
